Gene set: calcium-dependent phospholipase A2 activity
Species: Homo sapiens
Database: Harmonizome dataset GO Molecular Function Annotations 2023
Description: Catalysis of the reaction: phosphatidylcholine + H2O = 1-acylglycerophosphocholine + a carboxylate. This reaction requires Ca2+. (Gene Ontology, GO_0047498)
Link: http://amigo.geneontology.org/amigo/term/GO:0047498
Set type: molecular function
Association: gene-molecular function associations from curated gene annotations
Measurement: association by literature curation

Genes (17):
- OC90 (otoconin 90)
- PLA2G10 (phospholipase A2 group X)
- PLA2G12A (phospholipase A2 group XIIA)
- PLA2G1B (phospholipase A2 group IB)
- PLA2G2A (phospholipase A2 group IIA)
- PLA2G2C (phospholipase A2 group IIC)
- PLA2G2D (phospholipase A2 group IID)
- PLA2G2E (phospholipase A2 group IIE)
- PLA2G2F (phospholipase A2 group IIF)
- PLA2G3 (phospholipase A2 group III)
- PLA2G4A (phospholipase A2 group IVA)
- PLA2G4B (phospholipase A2 group IVB)
- PLA2G4C (phospholipase A2 group IVC)
- PLA2G4D (phospholipase A2 group IVD)
- PLA2G4E (phospholipase A2 group IVE)
- PLA2G4F (phospholipase A2 group IVF)
- PLA2G5 (phospholipase A2 group V)
